microRNA set: blood coagulation, common pathway (GO:0072377)
Species: Homo sapiens
Database: miEAA, GO Annotations indirect mature

microRNAs (20):
- hsa-miR-6132
- hsa-miR-4763-3p
- hsa-miR-4632-5p
- hsa-miR-578
- hsa-miR-215-5p
- hsa-miR-409-3p
- hsa-miR-29c-3p
- hsa-miR-6879-5p
- hsa-miR-144-3p
- hsa-miR-6836-5p
- hsa-miR-335-5p
- hsa-miR-29a-3p
- hsa-miR-29b-3p
- hsa-miR-2115-5p
- hsa-miR-4436b-3p
- hsa-miR-3127-5p
- hsa-miR-1207-5p
- hsa-miR-7843-5p
- hsa-miR-6735-5p
- hsa-miR-192-5p
